Organism: Schizosaccharomyces pombe
Source: Gene Ontology annotations
Aspect: molecular function
Evidence codes: EXP inferred from experiment; IBA biological aspect of ancestor; IDA direct assay

Genes annotated directly (2):
- lid2 (Lid2 complex histone demethylase subunit Lid2): enables, EXP PMID:18957202; IBA
- jmj2 (histone demethylase Jmj2): enables, IDA PMID:17550896; IBA

GO term: histone H3K4me/H3K4me2/H3K4me3 demethylase activity
Catalysis of the removal of a methyl group from a tri, a di or a monomethyl-lysine residue at position 4 of the histone H3 protein. This is a dioxygenase reaction that is dependent on Fe(II) and 2-oxoglutarate.
Identifier: GO:0034647
Synonyms: histone demethylase activity (H3-K4-me3 specific); histone demethylase activity (H3-trimethyl-K4 specific); histone H3-tri/di/monomethyl-lysine-4 demethylase activity
Parent terms: is a 2-oxoglutarate-dependent dioxygenase activity; is a histone H3K4 demethylase activity
